Relations of Homo sapiens LAX1 in curated interaction databases, through Pathway Commons

LAX1 interacts with CREB1 (BioGRID) [PMID 26186194]; CTLA4 (IntAct) [PMID 24515439]; GRAP2 (BioGRID/HPRD) [PMID 12359715]; GRB2 (BioGRID/HPRD) [PMID 12359715]; GRB7 (IntAct/BioGRID) [PMID 25416956, 31515488, 32296183]; IDH1 (IntAct/BioGRID) [PMID 27229929]; LCK (HPRD) [PMID 12359715]; MGME1 (BioGRID) [PMID 33961781]; NDN (IntAct/BioGRID) [PMID 24722188, 26871637]; RAB8A (IntAct) [PMID 24515439]; STAMBPL1 (IntAct/BioGRID) [PMID 25416956]; SYK (HPRD) [PMID 12359715]; TRIM25 (IntAct) [PMID 24515439]; ZAP70 (HPRD) [PMID 12359715].